PMC6162711 F2
Homo sapiens, Enrichr library PFOCR Pathways 2023

Study: PMC6162711
Set type: genes read from a pathway figure of a published paper
Resource: https://pfocr.wikipathways.org/

Genes (12):
- BAG1 (BAG cochaperone 1)
- BCL3 (BCL3 transcription coactivator)
- CXCL1 (C-X-C motif chemokine ligand 1)
- CXCL10 (C-X-C motif chemokine ligand 10)
- CXCL2 (C-X-C motif chemokine ligand 2)
- EGFR (epidermal growth factor receptor)
- GADD45B (growth arrest and DNA damage inducible beta)
- HDAC1 (histone deacetylase 1)
- MMP13 (matrix metallopeptidase 13)
- S100A9 (S100 calcium binding protein A9)
- TRAF1 (TNF receptor associated factor 1)
- VEGFA (vascular endothelial growth factor A)
